Organism: Homo sapiens
Source: Harmonizome dataset Phosphosite Textmining Biological Term Annotations
Set type: biological term
Association: protein-biological term associations by occurrence of biological term in abstracts of publications describing phosphosite on protein
Measurement: association by text-mining

Genes (150):
STAT3 TCF3 CCT2 MKNK1 JDP2 RPS6KA3 NOS1 NFKBIA RB1 OSTF1 LIPE ICAM1 JUN ARHGEF7 ETS1 CEBPB MAPK14 NPM1 CDX2 MAP3K8 H2BC3 SVIL CHEK2 MAP3K1 SH2B1
CTNNB1 CHUK IQGAP1 IFI16 HSPB1 SMAD3 MBP CDK2 RPS6KA5 MAPK6 ETV1 PDE4D PPM1J GSK3A RPS6KB1 RELA KCND2 IKBKB ATM ARRB1 PTK2B PTPN11 ELK1 BCL2L11 PGR
MYL12B KSR1 SP1 RPS6 CDK5 RPTOR STMN1 PDX1 SHC1 MAPK7 EGFR KIT ARAF PRKCA NR3C1 GABRA1 GSK3B CALD1 LY6G6F SULT4A1 MAPKAPK2 FOXO3 PAK1 PRKCB MITF
FLT3 ATF2 MAP2K2 NR2C1 MDM2 GAB2 PTPN2 GAB1 DLC1 MAPK8 PRKAA2 PKN1 SLC9A1 SRC EIF4B ADAM17 SYN1 H2AX MAP3K3 CTTN PLD2 RPS6KA1 TP53 MAP2K1 NEUROD1
AGO2 ERBB2 CFL1 RPS6KB2 MYC IRS1 GATA6 BCL2 MAPK1 CACNB1 ATF1 FOS CDK1 CREB1 GJA1 PRKAA1 DUSP16 PDPK1 PLCB1 MAP2K4 MAPK3 BAD EEF2 AKT1 DUSP6
FOXO1 FADD RAF1 PLK1 TAB1 NFATC4 STAR PLA2G4A MOS PPARG PTK2 BRAF EIF4EBP1 H3C1 PRKCD MAP3K7 NR1I3 CACNA1B CDC25C GATA4 SRF RUNX2 EPHB1 CLDN16 CAV2

Gene set: mek
